# DG(20:2n6/0:0/20:4n6)

Organism: Homo sapiens
Source: Harmonizome dataset HMDB Metabolites of Enzymes
Set type: metabolite
Association: protein-metabolite associations by manual literature curation
Measurement: association by literature curation

Genes (108):
AGK, AKAP13, ARAF, ARHGAP29, ARHGAP45, ARHGEF2, ARHGEF28, AWAT1, AWAT2, BRAF, CDC42BPA, CDC42BPB, CDC42BPG, CDIPT, CDS1, CDS2, CEL, CHPT1, CIT, DAGLA, DAGLB, DEF8, DGAT1, DGAT2, DGAT2L6,
DGKA, DGKB, DGKD, DGKE, DGKG, DGKH, DGKI, DGKK, DGKQ, GAL3ST1, GMIP, KSR1, KSR2, LIPC, LIPE, LIPF, LIPG, LPL, MOGAT1, MOGAT2, MOGAT3, MYO9B, PCYT1A, PGS1, PITPNM1,
PLCB1, PLCB2, PLCB3, PLCB4, PLCD1, PLCD3, PLCD4, PLCE1, PLCG1, PLCG2, PLCH1, PLCH2, PLCZ1, PLEKHM1, PLEKHM3, PLPP1, PLPP2, PLPP3, PNLIP, PNLIPRP1, PNLIPRP2, PNLIPRP3, PNPLA2, PNPLA3, PNPLA4,
PRKCA, PRKCB, PRKCD, PRKCE, PRKCG, PRKCH, PRKCI, PRKCQ, PRKCZ, PRKD1, PRKD2, PRKD3, RAF1, RAPGEF2, RASGRP1, RASGRP2, RASGRP4, RASSF1, ROCK1, ROCK2, SGMS1, SGMS2, SLC27A1, STAC3, TNS2,
TRPC3, TRPC6, TRPC7, UNC13A, UNC13B, UNC13C, VAV2, VAV3

Link: http://www.hmdb.ca/metabolites/HMDB56311
